Drugs and their targets in the Therapeutic Target Database (DSigDB)
Organism: Homo sapiens

benzamidine: inhibitor of PLAU, ST14, KLK6
1-(4-Pyridyl)piperazine: inhibitor of PLD1
Halopemide: inhibitor of PLD1
6-aminohexanoic acid: inhibitor of PLAT, PLG; drug s of PLG
AGN-PC-05DB7C: inhibitor of PLG
Streptokinase: activator of PLG; drug s of PLG
tranexamic acid: inhibitor of PLG; drug s of PLG
Bicine: inhibitor of PLG
1-(3,3-dimethyl-2-oxobutyl)-1H-indole-2,3-dione: inhibitor of PLG, ELANE
Pyrazofurin: inhibitor of PLK1, UMPS; drug s of PLK1
UNII-ARL915IH66: inhibitor of PLK1; drug s of PLK1
BI 2536: inhibitor of PLK1; drug s of PLK1
Volasertib: inhibitor of PLK1; drug s of PLK1
TAK-960: drug s of PLK1
929095-18-1: inhibitor of PLK1; drug s of PLK1
CYC-800: inhibitor of PLK1; drug s of PLK1
HMN-214: inhibitor of PLK1; drug s of PLK1
Safinamide: inhibitor of PLK1, MAOB; drug s of PLK1, MAOB
ascorbic acid: activator of PLOD1
naproxen sodium: inhibitor of PNLIP
Methoxyundecylphosphinic Acid: inhibitor of PNLIP
Zeven (TN): inhibitor of PNLIP; drug s of PNLIP
3,6,9,12-Tetraoxaeicosan-1-ol: inhibitor of PNLIP, RHO
B-Nonylglucoside: inhibitor of PNLIP, RHO
8-IODO-GUANINE: inhibitor of PNP
Naphthyridinomycin: inhibitor of PNP
5655-01-6: inhibitor of PNP
3'-Deoxyguanosine: inhibitor of PNP
8-Aminoguanosine: inhibitor of PNP
5'-Methylthio-ImmH: inhibitor of PNP
GUANOSINE-2',3'-O-METHYLIDENEPHOSPHONATE: inhibitor of PNP
guanosine: inhibitor of PNP
8-aza-DADMe-ImmH: inhibitor of PNP
8-AZAGUANINE: inhibitor of PNP
P1D: inhibitor of PNP
NSC650999: inhibitor of PNP
ribose 1-phosphate: inhibitor of PNP
DNC009612: inhibitor of PNP
acyclovir: inhibitor of PNP
CI-972: inhibitor of PNP
